POLI
Homo sapiens, miEAA, NPInter mature

microRNAs (3):
- hsa-miR-218-1-3p
- hsa-miR-29a-3p
- hsa-miR-369-3p
